chemical compound accumulation: decreased (dTTP)
Saccharomyces cerevisiae S288C, Saccharomyces Genome Database phenotype annotations

Parent terms: is a chemical compound accumulation: decreased

Genes whose perturbation gives this phenotype (2):
- SAM1 (methionine adenosyltransferase SAM1): null, homozygous diploid, 0.51‐fold decrease in the levels of dTTP relative to wt cells PMID:38961653
- MET7 (tetrahydrofolate synthase): null, classical genetics, 40% reduction in dTTP levels PMID:31647103
